Organism: Homo sapiens
Source: Alliance of Genome Resources disease annotations
Evidence codes: IEA electronic annotation

Associated genes (3):
- CLCN5 (Cl-/H+ antiporter 5): implicated via orthology, IEA based on Clcn5 (Mmu), GEF1 (Sce)
- CLCN4 (Cl-/H+ antiporter 4): implicated via orthology, IEA based on GEF1 (Sce)
- CLCN3 (Cl-/H+ antiporter 3): implicated via orthology, IEA based on GEF1 (Sce)

Further genes annotated to more specific terms (1):
OCRL

Disease: Dent disease
A renal tubular transport disease that is characterized by tubular proteinuria, hypercalciuria, calcium nephrolithiasis, nephrocalcinosis and chronic kidney failure.
Identifier: DOID:0050699
Synonyms: Dent's disease; X-linked hypercalciuric nephrocalcinosis
Parent terms: is a X-linked recessive disease; is a renal tubular transport disease; is a nephrolithiasis
Child terms with annotated genes: Dent disease 1 (1); Dent disease 2 (1); low molecular weight proteinuria with hypercalciuric nephrocalcinosis (3)
